# TG(18:0/22:5(4Z,7Z,10Z,13Z,16Z)/22:5(4Z,7Z,10Z,13Z,16Z))

Organism: Homo sapiens
Source: Harmonizome dataset HMDB Metabolites of Enzymes
Set type: metabolite
Association: protein-metabolite associations by manual literature curation
Measurement: association by literature curation

Genes (34):
- APOA1 (apolipoprotein A1)
- APOA4 (apolipoprotein A4)
- APOA5 (apolipoprotein A5)
- APOB (apolipoprotein B)
- APOC3 (apolipoprotein C3)
- APOE (apolipoprotein E)
- CD36 (CD36 molecule (CD36 blood group))
- CEL (carboxyl ester lipase)
- CES1 (carboxylesterase 1)
- CETP (cholesteryl ester transfer protein)
- CPT1A (carnitine palmitoyltransferase 1A)
- CPT1B (carnitine palmitoyltransferase 1B)
- CPT2 (carnitine palmitoyltransferase 2)
- DGAT1 (diacylglycerol O-acyltransferase 1)
- DGAT2 (diacylglycerol O-acyltransferase 2)
- LIPA (lipase A, lysosomal acid type)
- LIPC (lipase C, hepatic type)
- LIPE (lipase E, hormone sensitive type)
- LIPF (lipase F, gastric type)
- LIPG (lipase G, endothelial type)
- LPL (lipoprotein lipase)
- MGLL (monoglyceride lipase)
- MOGAT1 (monoacylglycerol O-acyltransferase 1)
- MOGAT2 (monoacylglycerol O-acyltransferase 2)
- MOGAT3 (monoacylglycerol O-acyltransferase 3)
- MTTP (microsomal triglyceride transfer protein)
- P4HB (prolyl 4-hydroxylase subunit beta)
- PLB1 (phospholipase B1)
- PNLIP (pancreatic lipase)
- PNLIPRP1 (pancreatic lipase related protein 1)
- PNLIPRP2 (pancreatic lipase related protein 2 (gene/pseudogene))
- PNPLA3 (patatin like domain 3, 1-acylglycerol-3-phosphate O-acyltransferase)
- PNPLA4 (patatin like domain 4, phospholipase and triacylglycerol lipase)
- SLC27A1 (solute carrier family 27 member 1)

Link: http://www.hmdb.ca/metabolites/HMDB45281
